Organism: Schizosaccharomyces pombe
Source: PomBase single-locus phenotype annotations

Genes whose perturbation gives this phenotype (1):
- iss10 (protein Iss10): iss10+ (wild_type, Overexpression, microscopy) PMID:23980030

Phenotype: increased protein localization to Mei2 nuclear dot
A cell phenotype in which the localization of a protein to the Mei2 nuclear dot is increased.
Identifier: FYPO:0003043
Synonyms: increased protein localisation to Mei2 nuclear dot
Parent terms: is a abnormal protein localization to Mei2 nuclear dot
